Cell type: Tendon stem/progenitor cell, Knee
Species: Mus musculus
Database: CellMarker 2.0
Papers: Single cell analysis reveals inhibition of angiogenesis attenuates the progression of heterotopic ossification in Mkx -/- mice. Bone research 2022 (PMID 34996891)
Tissue: Knee
Condition: normal

Marker genes (3):
- Mcam (melanoma cell adhesion molecule): experiment (PMID 34996891)
- Nes (nestin): experiment (PMID 34996891)
- Thy1 (thymus cell antigen 1, theta): experiment (PMID 34996891)
